Organism: Homo sapiens
Source: Gene Ontology annotations
Aspect: molecular function
Evidence codes: IBA biological aspect of ancestor; IEA electronic annotation; ISS sequence or structural similarity

Genes annotated directly (1):
- GPHN (gephyrin): enables, IEA; ISS; IBA; ISS (has input molybdate; has input molybdopterin adenine dinucleotide(3-); has output MoO2-molybdopterin cofactor(2-)) PMID:23163752

GO term: molybdopterin molybdotransferase activity
Catalysis of the reaction adenylyl-molybdopterin + molybdate = molybdenum cofactor + AMP.
Identifier: GO:0061599
Parent terms: is a transferase activity
